GO term: phosphatidylinositol 5-phosphate metabolic process
Species: Mus musculus
Database: Gene Ontology annotations
Description: The chemical reactions and pathways involving phosphatidylinositol 5-phosphate.
Identifier: GO:1904562
Synonyms: phosphatidylinositol 5-phosphate metabolism
Parent terms: is a glycerophospholipid metabolic process
Aspect: biological process
Evidence codes: IDA direct assay; ISO sequence orthology

Genes annotated directly (2):
- Mtmr3 (myotubularin related protein 3): involved in, ISO
- Pikfyve (phosphoinositide kinase, FYVE type zinc finger containing): involved in, IDA PMID:11123925; IDA PMID:22621786
